microRNA set: positive regulation of myotube differentiation (GO:0010831)
Species: Homo sapiens
Database: miEAA, GO Annotations mature

microRNAs (4):
hsa-miR-1-3p hsa-miR-133b hsa-miR-206 hsa-miR-133a-3p
